paroxetine
Homo sapiens, DSigDB

Evidence: approved drug, ChEMBL activity

Targets (3):
- ATXN2 (ataxin 2): Potency 35481.3 nM
- MTOR (mechanistic target of rapamycin kinase): Potency 2930.9 nM
- EHMT2 (euchromatic histone lysine methyltransferase 2): Potency 23778.1 nM
